Organism: Homo sapiens
Source: miEAA, TransmiR Transcription factors precursor

microRNAs (3):
hsa-mir-23a, hsa-mir-24-2, hsa-mir-27a

microRNA set: SON
